# Stat5a (signal transducer and activator of transcription 5A)

Organism: Mus musculus
Source: TransmiR v3, ChIP-seq

Level 1: binding at a predicted promoter (273):
mmu-mir-6420, mmu-mir-6945, mmu-mir-7227, mmu-mir-802, mmu-mir-290b, mmu-mir-138-2, mmu-mir-9-2, mmu-mir-6369, mmu-mir-7004, mmu-mir-133a-1, mmu-mir-3074-2, mmu-mir-3473c, mmu-mir-378a, mmu-mir-125b-1, mmu-mir-5127, mmu-mir-129-1, mmu-mir-7656, mmu-mir-1195, mmu-mir-130c, mmu-mir-6969, mmu-mir-151, mmu-mir-5625, mmu-mir-7671, mmu-mir-6977, mmu-mir-101c,
mmu-mir-1271, mmu-mir-687, mmu-mir-1927, mmu-mir-3473e, mmu-mir-27a, mmu-mir-6964, mmu-mir-20a, mmu-mir-12181, mmu-mir-3089, mmu-mir-7216, mmu-mir-3074-1, mmu-mir-705, mmu-mir-28a, mmu-mir-7074, mmu-mir-145a, mmu-mir-6390, mmu-mir-3093, mmu-mir-9718, mmu-mir-9768, mmu-mir-497a, mmu-mir-190b, mmu-mir-7011, mmu-mir-1970b, mmu-mir-7086, mmu-mir-483,
mmu-mir-100, mmu-mir-8094, mmu-mir-7012, mmu-mir-130a, mmu-mir-574, mmu-mir-713, mmu-mir-9-1, mmu-mir-450a-2, mmu-mir-12191, mmu-mir-6909, mmu-mir-3968, mmu-mir-5627, mmu-mir-6927, mmu-mir-7684, mmu-mir-12206, mmu-mir-3087, mmu-mir-12194, mmu-mir-1956, mmu-mir-695, mmu-mir-708, mmu-mir-1968, mmu-mir-5119, mmu-let-7c-1, mmu-mir-8108, mmu-mir-7043,
mmu-mir-9-3, mmu-mir-3083b, mmu-mir-19a, mmu-mir-10b, mmu-mir-26a-1, mmu-mir-7025, mmu-mir-12182, mmu-mir-450b, mmu-let-7a-2, mmu-mir-7050, mmu-mir-7212, mmu-mir-8096, mmu-mir-1907, mmu-mir-326, mmu-mir-204, mmu-mir-7b, mmu-mir-23a, mmu-mir-24-2, mmu-mir-1932, mmu-mir-10a, mmu-mir-1953, mmu-mir-125b-2, mmu-mir-3108, mmu-mir-6995, mmu-mir-7087,
mmu-mir-3105, mmu-mir-6924, mmu-mir-6377, mmu-mir-27b, mmu-mir-12180, mmu-mir-6939, mmu-mir-1903, mmu-mir-7578, mmu-mir-6930, mmu-mir-7677, mmu-mir-3075, mmu-mir-8099-1, mmu-mir-674, mmu-mir-5136, mmu-mir-7653, mmu-mir-1843a, mmu-mir-8119, mmu-mir-1941, mmu-mir-681, mmu-mir-6374, mmu-mir-212, mmu-mir-3095, mmu-mir-7091, mmu-mir-874, mmu-mir-12193,
mmu-mir-7018, mmu-mir-1961, mmu-mir-7001, mmu-mir-203, mmu-mir-542, mmu-mir-12187, mmu-mir-5131, mmu-mir-1a-2, mmu-mir-688, mmu-mir-7085, mmu-mir-193a, mmu-mir-7118, mmu-mir-26b, mmu-mir-5128, mmu-mir-23b, mmu-mir-6385, mmu-mir-7093, mmu-mir-3960, mmu-mir-5615-1, mmu-mir-8095, mmu-mir-3082, mmu-mir-99a, mmu-mir-5107, mmu-mir-6347, mmu-mir-142a,
mmu-mir-6539, mmu-mir-12178, mmu-mir-122b, mmu-mir-5623, mmu-mir-7013, mmu-mir-12201, mmu-mir-12184, mmu-mir-34c, mmu-mir-664, mmu-mir-8100, mmu-mir-34b, mmu-mir-17, mmu-mir-12186, mmu-mir-5106, mmu-mir-7657, mmu-mir-5620, mmu-mir-6399, mmu-mir-12198, mmu-mir-8105, mmu-mir-7660, mmu-mir-6546, mmu-mir-6349, mmu-mir-7681, mmu-mir-1902, mmu-mir-692-3,
mmu-mir-698, mmu-mir-7240, mmu-mir-1970c, mmu-mir-12192, mmu-mir-1962, mmu-mir-5135, mmu-mir-450a-1, mmu-mir-3080, mmu-mir-143, mmu-mir-8107, mmu-mir-6236, mmu-mir-19b-1, mmu-mir-7019, mmu-mir-5130, mmu-mir-5104b, mmu-mir-92a-1, mmu-mir-139, mmu-mir-6957, mmu-mir-92b, mmu-mir-6344, mmu-mir-718, mmu-mir-7658, mmu-mir-12205, mmu-mir-1936, mmu-mir-680-1,
mmu-mir-6353, mmu-mir-292b, mmu-mir-6950, mmu-mir-615, mmu-mir-486a, mmu-mir-7654, mmu-mir-21c, mmu-mir-1933, mmu-mir-7088, mmu-mir-6392, mmu-mir-8120, mmu-let-7c-2, mmu-mir-12185, mmu-mir-126b, mmu-mir-6417, mmu-mir-7646, mmu-mir-132, mmu-mir-199a-2, mmu-mir-7080, mmu-mir-18a, mmu-mir-12197, mmu-mir-7040, mmu-mir-6387, mmu-let-7b, mmu-mir-6386,
mmu-mir-484, mmu-mir-12204, mmu-mir-195a, mmu-mir-7030, mmu-mir-6932, mmu-mir-1945, mmu-let-7k, mmu-mir-7678, mmu-mir-12195, mmu-mir-6993, mmu-mir-219a-1, mmu-mir-3058, mmu-mir-8110, mmu-mir-760, mmu-mir-12183, mmu-mir-7005, mmu-mir-340, mmu-mir-7047, mmu-mir-7048, mmu-mir-6896, mmu-mir-592, mmu-mir-2861, mmu-mir-7023, mmu-mir-511, mmu-mir-7219,
mmu-mir-6996, mmu-mir-6919, mmu-mir-497b, mmu-mir-7226, mmu-mir-12203, mmu-mir-203b, mmu-mir-1946b, mmu-mir-3057, mmu-mir-7688, mmu-mir-12188, mmu-mir-7687, mmu-mir-7213, mmu-mir-6361, mmu-mir-24-1, mmu-mir-214, mmu-mir-7038, mmu-mir-6394, mmu-mir-196b, mmu-mir-486b, mmu-mir-8113, mmu-mir-6355, mmu-mir-12196, mmu-mir-6975

Level 2: binding at a promoter supported by high-throughput data (334):
mmu-let-7a-1, mmu-let-7d, mmu-let-7e, mmu-let-7f-1, mmu-let-7f-2, mmu-let-7g, mmu-mir-101b, mmu-mir-103-1, mmu-mir-103-2, mmu-mir-106b, mmu-mir-107, mmu-mir-1191a, mmu-mir-1192, mmu-mir-122, mmu-mir-125a, mmu-mir-128-1, mmu-mir-1291, mmu-mir-1306, mmu-mir-130b, mmu-mir-146b, mmu-mir-147, mmu-mir-148a, mmu-mir-148b, mmu-mir-150, mmu-mir-155,
mmu-mir-15a, mmu-mir-15b, mmu-mir-16-1, mmu-mir-16-2, mmu-mir-1668, mmu-mir-181a-1, mmu-mir-181b-1, mmu-mir-182, mmu-mir-183, mmu-mir-1843b, mmu-mir-185, mmu-mir-186, mmu-mir-1892, mmu-mir-1893, mmu-mir-1894, mmu-mir-1898, mmu-mir-190a, mmu-mir-191, mmu-mir-1929, mmu-mir-1930, mmu-mir-1931, mmu-mir-1934, mmu-mir-1938, mmu-mir-193b, mmu-mir-1942,
mmu-mir-1943, mmu-mir-1947, mmu-mir-1948, mmu-mir-1950, mmu-mir-1951, mmu-mir-1957a, mmu-mir-1958, mmu-mir-1960, mmu-mir-1964, mmu-mir-1981, mmu-mir-1982, mmu-mir-199a-1, mmu-mir-1b, mmu-mir-200a, mmu-mir-200b, mmu-mir-207, mmu-mir-210, mmu-mir-2139, mmu-mir-219b, mmu-mir-219c, mmu-mir-21a, mmu-mir-22, mmu-mir-25, mmu-mir-26a-2, mmu-mir-29a,
mmu-mir-29b-1, mmu-mir-29b-2, mmu-mir-29c, mmu-mir-301a, mmu-mir-301b, mmu-mir-3061, mmu-mir-3062, mmu-mir-3064, mmu-mir-3066, mmu-mir-3068, mmu-mir-3069, mmu-mir-3076, mmu-mir-3077, mmu-mir-3084-1, mmu-mir-3084-2, mmu-mir-3091, mmu-mir-3098, mmu-mir-30a, mmu-mir-30c-1, mmu-mir-30c-2, mmu-mir-30d, mmu-mir-30e, mmu-mir-3101, mmu-mir-3103, mmu-mir-3104,
mmu-mir-3113, mmu-mir-32, mmu-mir-320, mmu-mir-33, mmu-mir-331, mmu-mir-339, mmu-mir-342, mmu-mir-343, mmu-mir-345, mmu-mir-3473d, mmu-mir-3473f, mmu-mir-3473g, mmu-mir-3474, mmu-mir-350, mmu-mir-3535, mmu-mir-3569, mmu-mir-3572, mmu-mir-3618, mmu-mir-365-1, mmu-mir-3971, mmu-mir-423, mmu-mir-425, mmu-mir-429, mmu-mir-466q, mmu-mir-491,
mmu-mir-5100, mmu-mir-5103, mmu-mir-5104, mmu-mir-5113, mmu-mir-5114, mmu-mir-5116, mmu-mir-5121, mmu-mir-5122, mmu-mir-5123, mmu-mir-5124a, mmu-mir-5125, mmu-mir-5132, mmu-mir-5133, mmu-mir-5134, mmu-mir-546, mmu-mir-5616, mmu-mir-5618, mmu-mir-5619, mmu-mir-5621, mmu-mir-5622, mmu-mir-568, mmu-mir-6345, mmu-mir-6352, mmu-mir-6371, mmu-mir-6391,
mmu-mir-6398, mmu-mir-6402, mmu-mir-6403, mmu-mir-6407, mmu-mir-6418, mmu-mir-6516, mmu-mir-6537, mmu-mir-6541, mmu-mir-671, mmu-mir-677, mmu-mir-686, mmu-mir-6897, mmu-mir-6898, mmu-mir-6899, mmu-mir-6900, mmu-mir-6902, mmu-mir-6903, mmu-mir-6904, mmu-mir-6905, mmu-mir-6907, mmu-mir-6908, mmu-mir-6910, mmu-mir-6911, mmu-mir-6913, mmu-mir-6916,
mmu-mir-692-1, mmu-mir-6920, mmu-mir-6921, mmu-mir-6922, mmu-mir-6925, mmu-mir-6928, mmu-mir-6929, mmu-mir-6931, mmu-mir-6933, mmu-mir-6935, mmu-mir-6936, mmu-mir-6943, mmu-mir-6946, mmu-mir-6947, mmu-mir-6948, mmu-mir-6949, mmu-mir-6951, mmu-mir-6952, mmu-mir-6954, mmu-mir-6955, mmu-mir-6956, mmu-mir-6958, mmu-mir-6959, mmu-mir-6960, mmu-mir-6962,
mmu-mir-6965, mmu-mir-6966, mmu-mir-6967-1, mmu-mir-6967-2, mmu-mir-6968, mmu-mir-697, mmu-mir-6970, mmu-mir-6971, mmu-mir-6972, mmu-mir-6973a, mmu-mir-6974, mmu-mir-6976, mmu-mir-6978, mmu-mir-6979, mmu-mir-6982, mmu-mir-6984, mmu-mir-6987, mmu-mir-6988, mmu-mir-6989, mmu-mir-6990, mmu-mir-6992, mmu-mir-6994, mmu-mir-6997, mmu-mir-6998, mmu-mir-6999,
mmu-mir-700, mmu-mir-7002, mmu-mir-7003, mmu-mir-7008, mmu-mir-7009, mmu-mir-7014, mmu-mir-7015, mmu-mir-7016, mmu-mir-7017, mmu-mir-702, mmu-mir-7020, mmu-mir-7021, mmu-mir-7024, mmu-mir-7026, mmu-mir-7027, mmu-mir-7028, mmu-mir-7031, mmu-mir-7033, mmu-mir-7034, mmu-mir-7035, mmu-mir-7036a, mmu-mir-7036b, mmu-mir-7037, mmu-mir-704, mmu-mir-7041,
mmu-mir-7042, mmu-mir-7046, mmu-mir-7049, mmu-mir-7051, mmu-mir-7052, mmu-mir-7053, mmu-mir-7054, mmu-mir-7058, mmu-mir-7059, mmu-mir-706, mmu-mir-7060, mmu-mir-7061, mmu-mir-7062, mmu-mir-7064, mmu-mir-7065, mmu-mir-7067, mmu-mir-7069, mmu-mir-707, mmu-mir-7070, mmu-mir-7073, mmu-mir-7075, mmu-mir-7077, mmu-mir-7078, mmu-mir-7079, mmu-mir-7081,
mmu-mir-7082, mmu-mir-7084, mmu-mir-7089, mmu-mir-709, mmu-mir-7090, mmu-mir-7115, mmu-mir-7116, mmu-mir-7119, mmu-mir-719, mmu-mir-7220, mmu-mir-7225, mmu-mir-7235, mmu-mir-7236, mmu-mir-7237, mmu-mir-744, mmu-mir-761, mmu-mir-7647, mmu-mir-7648, mmu-mir-7649, mmu-mir-7650, mmu-mir-7651, mmu-mir-7652, mmu-mir-7655, mmu-mir-7661, mmu-mir-7662,
mmu-mir-7663, mmu-mir-7664, mmu-mir-7665, mmu-mir-7667, mmu-mir-7669, mmu-mir-7670, mmu-mir-7672, mmu-mir-7674, mmu-mir-7675, mmu-mir-7676-1, mmu-mir-7676-2, mmu-mir-7682, mmu-mir-7683, mmu-mir-7a-1, mmu-mir-8090, mmu-mir-8092, mmu-mir-8093, mmu-mir-8097, mmu-mir-8098, mmu-mir-8101, mmu-mir-8102, mmu-mir-8103, mmu-mir-8106, mmu-mir-8112, mmu-mir-8114,
mmu-mir-8115, mmu-mir-8118, mmu-mir-872, mmu-mir-877, mmu-mir-93, mmu-mir-96, mmu-mir-9769, mmu-mir-98, mmu-mir-99b
